UGT8 (Homo sapiens): relations recorded in curated interaction databases

UGT8 interacts with ADGRE4P (BioGRID) [PMID 33961781]; ADPGK (IntAct/BioGRID) [PMID 28514442, 33961781]; ADRA1A (IntAct/BioGRID) [PMID 28298427]; AGTR1 (IntAct/BioGRID) [PMID 28298427]; ATP2A1 (BioGRID) [PMID 34079125]; B4GAT1 (IntAct/BioGRID) [PMID 28514442]; BCAP31 (BioGRID) [PMID 34079125]; BTNL2 (BioGRID) [PMID 33961781]; C1orf54 (BioGRID) [PMID 33961781]; CANX (IntAct/BioGRID) [PMID 29568061, 35271311]; CCL3 (BioGRID) [PMID 33961781]; CLEC12B (BioGRID) [PMID 33961781]; CLEC4E (BioGRID) [PMID 33961781]; CLGN (BioGRID) [PMID 33961781]; COPB2 (BioGRID) [PMID 35271311]; CRELD1 (BioGRID) [PMID 33961781]; CSGALNACT2 (IntAct/BioGRID) [PMID 28514442]; CTBP2 (BioGRID) [PMID 30585266]; CYP2C18 (BioGRID) [PMID 33961781]; DPM2 (BioGRID) [PMID 33961781]; DUSP3 (BioGRID) [PMID 27432908]; FBXO2 (BioGRID) [PMID 33961781]; FBXO6 (BioGRID) [PMID 22268729, 32409323, 33961781]; FMOD (BioGRID) [PMID 33961781]; FUT1 (IntAct/BioGRID) [PMID 28514442, 33961781].
UGT8 interacts with G0S2 (BioGRID) [PMID 33961781]; H1-0 (IntAct/BioGRID) [PMID 30021884]; HLA-DQA1 (BioGRID) [PMID 33961781]; HLA-DRA (BioGRID) [PMID 33961781]; HLA-G (BioGRID) [PMID 33961781]; HMOX1 (IntAct/BioGRID) [PMID 26186194, 28514442, 33961781]; HMOX2 (IntAct/BioGRID) [PMID 26186194, 28514442, 33961781]; HPN (BioGRID) [PMID 33961781]; HSD11B1 (IntAct/BioGRID) [PMID 26186194, 28514442, 33961781]; HSD3B7 (BioGRID) [PMID 34079125]; KLK15 (BioGRID) [PMID 33961781]; KLRC4 (BioGRID) [PMID 33961781]; KLRD1 (BioGRID) [PMID 33961781]; LCN6 (BioGRID) [PMID 33961781]; LMAN2L (IntAct/BioGRID) [PMID 28514442]; LMBR1L (BioGRID) [PMID 31073040]; LRRC59 (BioGRID) [PMID 34079125]; MFAP4 (BioGRID) [PMID 33961781]; MPPE1 (IntAct/BioGRID) [PMID 28514442, 33961781]; NCEH1 (IntAct/BioGRID) [PMID 28514442, 33961781]; NEK4 (IntAct/BioGRID) [PMID 25798074]; NHLRC3 (BioGRID) [PMID 33961781]; NRG1 (BioGRID) [PMID 33961781]; OTULINL (BioGRID) [PMID 31056421]; PDGFRA (BioGRID) [PMID 33961781].
UGT8 interacts with PDIA4 (BioGRID) [PMID 34079125]; PLTP (IntAct/BioGRID) [PMID 26186194, 28514442, 33961781]; PON2 (IntAct/BioGRID) [PMID 26186194, 28514442, 33961781]; PRG2 (BioGRID) [PMID 33961781]; PRKN (BioGRID) [PMID 35509820]; PTCH1 (IntAct/BioGRID) [PMID 26186194, 28514442, 33961781]; RNF4 (BioGRID) [PMID 29180619]; RPN1 (BioGRID) [PMID 34079125]; RPN2 (BioGRID) [PMID 34079125]; RPRM (BioGRID) [PMID 33961781]; SCGB2A2 (IntAct/BioGRID) [PMID 28514442, 33961781]; SCN4A (BioGRID) [PMID 33961781]; SEC22B (IntAct/BioGRID) [PMID 28514442, 33961781]; SEC61B (BioGRID) [PMID 34079125]; SFTPC (BioGRID) [PMID 33961781]; SLC3A2 (BioGRID) [PMID 33961781]; ST14 (BioGRID) [PMID 33961781]; ST7 (BioGRID) [PMID 29395067]; STX6 (BioGRID) [PMID 26186194]; STX8 (BioGRID) [PMID 33961781]; SYNE3 (BioGRID) [PMID 34079125]; TCTN3 (IntAct/BioGRID) [PMID 26638075]; TGOLN2 (BioGRID) [PMID 35696571]; TMEM106A (BioGRID) [PMID 33961781]; TMEM216 (IntAct/BioGRID) [PMID 26638075].
UGT8 interacts with TMEM258 (BioGRID) [PMID 33961781]; TMEM59 (BioGRID) [PMID 33961781]; TRDN (IntAct/BioGRID) [PMID 28514442, 33961781]; TSPAN16 (BioGRID) [PMID 33961781]; TTYH1 (BioGRID) [PMID 33961781]; UPK1A (IntAct/BioGRID) [PMID 28514442].